Gene set: arginase
Species: Homo sapiens
Database: Harmonizome dataset GeneRIF Biological Term Annotations
Set type: biological term
Association: gene-biological term associations from literature-supported statements describing functions of genes
Measurement: association by literature curation

Genes (15):
- ARG2 (arginase 2)
- NOS1 (nitric oxide synthase 1)
- FLOT1 (flotillin 1)
- CYP2D6 (cytochrome P450 family 2 subfamily D member 6 (gene/pseudogene))
- MIR17 (microRNA 17)
- FLOT2 (flotillin 2)
- ARG1 (arginase 1)
- EGFR (epidermal growth factor receptor)
- NOS2 (nitric oxide synthase 2)
- NOS3 (nitric oxide synthase 3)
- VCAM1 (vascular cell adhesion molecule 1)
- OLR1 (oxidized low density lipoprotein receptor 1)
- SLC7A2 (solute carrier family 7 member 2)
- SLC7A1 (solute carrier family 7 member 1)
- RHOA (ras homolog family member A)
